DNA recombination
Bos taurus, Gene Ontology annotations

Any process in which a new genotype is formed by reassortment of genes resulting in gene combinations different from those that were present in the parents. In eukaryotes genetic recombination can occur by chromosome assortment, intrachromosomal recombination, or nonreciprocal interchromosomal recombination. Interchromosomal recombination occurs by crossing over. In bacteria it may occur by genetic transformation, conjugation, transduction, or F-duction.

Identifier: GO:0006310
Parent terms: is a DNA metabolic process
Child terms with annotated genes: recombinational repair (76); DNA strand displacement (1); mitotic recombination (14); DNA transposition (4); somatic cell DNA recombination (20); homologous recombination (39); DNA strand invasion (5); resolution of DNA recombination intermediates (7)
Aspect: biological process
Evidence codes: IBA biological aspect of ancestor; IDA direct assay; IEA electronic annotation

Genes annotated directly (6):
- EXO1 (exonuclease 1): involved in, IBA; IEA
- HMGB1 (high mobility group box 1): involved in, IDA PMID:8339930
- HMGB2 (high mobility group box 2): involved in, IDA PMID:8339930
- FEN1 (flap structure-specific endonuclease 1): involved in, IBA
- TOP3B (DNA topoisomerase III beta): involved in, IBA
- HMGB3 (high mobility group box 3): involved in, IDA PMID:8339930

Genes annotated directly: involved in, IEA (33):
A0A3Q1M9V7, A0A3Q1MFW6, A0A3Q1MGF7, A0AAA9TRL7, BLM, BRCA2, ERCC1, EXD2, GIN1, IHO1, LIG1, LIG3, LIG4, MEI4, MUS81, PIF1, RAD50, RAD51, RAD51C, RAD52, RAG2, RECQL, RECQL4, RECQL5, RPA1,
RPA3, RTEL1, SLX1A, SUPV3L1, THAP9, WRN, XRCC4, XRCC5

Further genes annotated to more specific terms (113):
C10H14orf39, NBN, RAD54L, MSH5, NSMCE2, BRCA1, A0A3Q1LIK2, CHD4, PGBD5, SWSAP1, CDC45, SMC4, TEP1, SYCE3, HELQ, HELLS, KAT5, MSH2, REV3L, NSMCE1, FIRRM, EXOSC3, MCM6, MCM3, TOP3A,
RBBP8, RNF138, RNF8, POLN, SWI5, NIPBL, A0AAA9SSU7, BRME1, HROB, FANCM, MCM9, RAD51AP1, PRKDC, RAD21, ASTE1, TONSL, INTS3, MMS22L, RNF169, RAD51D, AP5S1, BATF, NABP2, RFWD3, NFKBIZ,
RMI1, ATM, PSMC3IP, SLX4, FBH1, PRDM9, AP5Z1, GINS4, DMC1, NABP1, XRCC2, G3X834, EME1, CNTD1, GEN1, SPO11, TCF3, DCAF1, TEX11, E1BMK2, ZMYND8, TRIP13, ZCWPW1, FIGNL1, MCM8,
RNF168, SEM1, UCHL3, HFM1, ZGRF1, RHNO1, ANKLE1, ZFYVE26, HDAC10, SHOC1, YY1, SAMHD1, SFR1, RNF212, FANCD2, PPP4C, C3H1orf146, AUNIP, INIP, TOP2A, RNF212B, MND1, CENPX, XRCC3, CENPS,
RAD51B, MCM7, MBTD1, RAG1, NUCKS1, BRIP1, MCM5, PALB2, ERCC4, WDR48, SMC2, HSF2BP, CYREN
